Organism: Caenorhabditis elegans
Source: Alliance of Genome Resources curated wild-type expression

Genes expressed here (24):
- lin-36 (Protein lin-36): (Nematoda Life Stage, in situ reporter) PMID:10393123
- vang-1 (Vang-like protein): (Nematoda Life Stage, in situ reporter) PMID:18724937
- mab-5 (Homeobox protein mab-5): (Nematoda Life Stage, immunohistochemistry) PMID:8103754
- let-765 (Protein strawberry notch homolog): (Nematoda Life Stage, in situ reporter) PMID:20230814
- eff-1 (Protein kinase domain-containing protein): (Nematoda Life Stage, in situ reporter) PMID:12502736
- smp-1 (Sema domain-containing protein;Semaphorin-1A): (Nematoda Life Stage, in situ reporter) PMID:15936335
- egl-18 (Putative transcription factor egl-18): (Nematoda Life Stage, in situ reporter) PMID:14975731; (Nematoda Life Stage, in situ reporter) PMID:12399309
- plx-1 (Sema domain-containing protein): (Nematoda Life Stage, in situ reporter) PMID:15936335; (Nematoda Life Stage, in situ reporter) PMID:11959816
- cdc-42 (Cell division control protein 42 homolog): (Nematoda Life Stage, in situ reporter) PMID:29608564
- sel-2 (Putative neurobeachin homolog): (Nematoda Life Stage, in situ reporter) PMID:17215302
- eps-8 (SAM domain-containing protein;SH3 domain-containing protein): (Nematoda Life Stage, in situ reporter) PMID:16688213
- alx-1 (Apoptosis-linked gene 2-interacting protein X 1): (Nematoda Life Stage, in situ reporter) PMID:16236769
- eor-2 (EOR-2): (Nematoda Life Stage, in situ reporter) PMID:12130541
- nlp-26 (Neuropeptide-Like Protein): (L2 larva Ce, in situ reporter) PMID:32439759; (L3 larva Ce, in situ reporter) PMID:32439759
- ect-2 (Protein ECT2): (Nematoda Life Stage, in situ reporter) PMID:16170304
- chw-1 (CHp/Wrch Rho-like protein homolog): (L4 larva Ce, in situ reporter) PMID:26208319; (L3 larva Ce, in situ reporter) PMID:26208319
- vav-1 (Protein vav;Protein vav-1): (Nematoda Life Stage, in situ reporter) PMID:16239437
- eor-1 (C2H2-type domain-containing protein;Zinc finger protein): (Nematoda Life Stage, in situ reporter) PMID:12130541
- nhr-57 (Nuclear hormone receptor family member nhr-57): (Nematoda Life Stage, in situ reporter) PMID:31126994
- ddb-1 (DNA damage-binding protein 1): (Nematoda Life Stage, in situ reporter) PMID:17145765
- cki-2 (Cyclin-dependent kinase inhibitor domain-containing protein): (Nematoda Life Stage, in situ reporter) PMID:19597327
- sur-2 (Mediator of RNA polymerase II transcription subunit 23): (Nematoda Life Stage, in situ reporter) PMID:7557379
- daf-12 (Nuclear hormone receptor HR3;Nuclear hormone receptor family member daf-12): (Nematoda Life Stage, in situ reporter) PMID:10859169
- lin-12 (lin-12/Notch intracellular domain): (Nematoda Life Stage, in situ reporter) PMID:8647389

Structure: P8.pa
Anterior daughter cell of P8.p, fuses into postembryonic large hypodermal syncytium in hermaphrodite.
Identifier: WBbt:0004147
Parent terms: is a hyp7 precursor cell
